microRNA set: homologous chromosome segregation (GO:0045143)
Species: Homo sapiens
Database: miEAA, GO Annotations indirect mature

microRNAs (8):
hsa-miR-655-3p hsa-miR-186-5p hsa-let-7b-5p hsa-miR-320a-3p hsa-miR-26a-5p hsa-miR-17-5p hsa-miR-146a-3p hsa-miR-423-5p
